cell surface receptor signaling pathway via JAK-STAT
Bos taurus, Gene Ontology annotations

A cell surface receptor signaling pathway in which ligand binding causes the receptor to dimerize, bringing the receptor-associated JAKs into close proximity. The JAKs then phosphorylate and activate each other on tyrosine residues.This leads to the activation of associated STAT protein, causing the STATs to dissociate from the receptor, translocate to the nucleus. The pathway ends with regulation of target gene expression by STAT proteins.

Identifier: GO:0007259
Synonyms: JAK-STAT signal transduction; receptor signaling pathway via JAK-STAT
Parent terms: is a cell surface receptor signaling pathway via STAT
Aspect: biological process
Evidence codes: IBA biological aspect of ancestor; IEA electronic annotation; ISS sequence or structural similarity

Genes annotated directly (3):
- CNTF (ciliary neurotrophic factor): involved in, IBA
- STAT5A (signal transducer and activator of transcription 5A): involved in, ISS; IBA
- STAT5B (signal transducer and activator of transcription 5B): involved in, IBA; ISS

Genes annotated directly: involved in, IEA (27):
IL13, LOC101902055, STAT1, TYK2, IFNAR1, TNFRSF1A, IFNL3, CSF2, IL6, IL13RA1, IL2RG, IL5RA, FGFR3, CTR9, IL4, LOC112441453, JAK2, IL5, LEP, CLCF1, IL23A, CD40, IL6ST, SOCS5, IL12B,
JAK1, IL31RA

Genes annotated directly: involved in, IBA; IEA (4):
- STAT6 (signal transducer and activator of transcription 6)
- STAT2 (signal transducer and activator of transcription 2)
- STAT3 (signal transducer and activator of transcription 3)
- JAK3 (Janus kinase 3)
